# regulation of T cell tolerance induction

Organism: Gallus gallus
Source: Gene Ontology annotations
Aspect: biological process
Evidence codes: IBA biological aspect of ancestor

Any process that modulates the frequency, rate, or extent of T cell tolerance induction.

Genes annotated directly (1):
- IL2RA (interleukin 2 receptor subunit alpha): involved in, IBA

Further genes annotated to more specific terms (1):
PHLPP1

Identifier: GO:0002664
Synonyms: regulation of T lymphocyte tolerance induction; regulation of T-cell tolerance induction; regulation of T-lymphocyte tolerance induction
Parent terms: is a regulation of tolerance induction
Regulates: regulates T cell tolerance induction
Child terms with annotated genes: regulation of T cell anergy (1)
